Organism: Homo sapiens
Source: GenCC gene-disease validity submissions

Genes (2):
- DSG1 (desmoglein 1): strong (autosomal recessive, Genomics England PanelApp); strong (autosomal recessive, Labcorp Genetics (formerly Invitae)) PMID:11122035 PMID:23974871; definitive (autosomal dominant, Laboratory for Molecular Medicine); supportive (autosomal recessive, Orphanet) PMID:23974871; 2 more
- DSP (desmoplakin): supportive (autosomal recessive, Orphanet) PMID:26073755

Disease: severe dermatitis-multiple allergies-metabolic wasting syndrome
Identifier: MONDO:0014218
